Set: Signaling by FGFR4
Species: Homo sapiens
Database: Harmonizome dataset Reactome Pathways 2024
Link: https://reactome.org/PathwayBrowser/#/R-HSA-5654743
Set type: pathway
Association: protein-pathway associations from curated pathways
Measurement: association by literature curation

Genes (41):
BRAF, CBL, FGF1, FGF16, FGF17, FGF18, FGF19, FGF2, FGF20, FGF23, FGF4, FGF6, FGF8, FGF9, FGFR4, FRS2, FRS3, GAB1, GRB2, HRAS, KLB, KRAS, MAPK1, MAPK3, MKNK1,
NRAS, PIK3CA, PIK3R1, PLCG1, PPP2CA, PPP2CB, PPP2R1A, PTPN11, RPS27A, SHC1, SOS1, SPRY2, SRC, UBA52, UBB, UBC
